Organism: Sus scrofa
Source: Gene Ontology annotations
Aspect: cellular component
Evidence codes: IEA electronic annotation

Genes annotated directly (1):
- RSPH9: part of, IEA

GO term: radial spoke head 3
The portion of the radial spoke 3 that is orthogonal to the elongated stalk and which projects towards the central pair of microtubules within the ciliary axoneme.
Identifier: GO:0120338
Synonyms: radial spokehead 3
Parent terms: is a radial spoke head; part of radial spoke 3
